Organism: Canis lupus familiaris
Source: Gene Ontology annotations
Aspect: biological process
Evidence codes: IBA biological aspect of ancestor; IEA electronic annotation

Genes annotated directly (1):
- HAMP (hepcidin antimicrobial peptide): involved in, IBA; IEA

Genes annotated directly: involved in, IEA (5):
CYBRD1, HMOX1, SLC11A2, TFR2, TMPRSS6

GO term: multicellular organismal-level iron ion homeostasis
A chemical homeostatic process involved in the maintenance of a steady state level of iron within extracellular body fluids, such as blood, xylem or phloem, of a multicellular organism. This is distinct from maintenance of cellular homeostasis, which occurs within a cell.
Identifier: GO:0060586
Synonyms: multicellular organismal iron ion homeostasis
Parent terms: is a monoatomic cation homeostasis; is a inorganic ion homeostasis; is a multicellular organismal-level chemical homeostasis
